Organism: Homo sapiens
Source: miEAA, GO Annotations indirect mature

microRNAs (398):
hsa-miR-3692-3p, hsa-miR-149-3p, hsa-miR-6846-5p, hsa-miR-301b-3p, hsa-miR-5582-3p, hsa-miR-520h, hsa-miR-411-5p, hsa-miR-1911-3p, hsa-miR-5011-5p, hsa-miR-6881-3p, hsa-miR-182-5p, hsa-miR-520d-5p, hsa-miR-8072, hsa-miR-324-3p, hsa-miR-5689, hsa-miR-362-3p, hsa-miR-424-5p, hsa-miR-205-5p, hsa-miR-603, hsa-miR-495-5p, hsa-miR-4537, hsa-miR-6889-5p, hsa-miR-487a-3p, hsa-miR-125a-5p, hsa-miR-5580-3p,
hsa-miR-4458, hsa-miR-3689d, hsa-miR-6749-3p, hsa-miR-149-5p, hsa-miR-484, hsa-miR-3927-3p, hsa-miR-519b-3p, hsa-miR-302f, hsa-miR-5688, hsa-miR-297, hsa-miR-4643, hsa-miR-5699-3p, hsa-miR-29b-3p, hsa-miR-1260b, hsa-miR-377-5p, hsa-miR-191-5p, hsa-miR-4743-5p, hsa-miR-638, hsa-miR-520c-3p, hsa-miR-150-5p, hsa-miR-93-5p, hsa-miR-3692-5p, hsa-miR-4735-3p, hsa-miR-6777-5p, hsa-miR-17-5p,
hsa-miR-335-3p, hsa-miR-6782-5p, hsa-miR-494-3p, hsa-miR-302c-3p, hsa-miR-4472, hsa-miR-526b-5p, hsa-miR-4286, hsa-miR-4295, hsa-miR-4664-5p, hsa-miR-378a-3p, hsa-miR-1250-3p, hsa-miR-1343-3p, hsa-miR-6801-3p, hsa-miR-6880-5p, hsa-miR-498-5p, hsa-miR-193b-5p, hsa-miR-18b-5p, hsa-miR-6851-5p, hsa-miR-573, hsa-miR-512-3p, hsa-miR-8060, hsa-miR-766-3p, hsa-miR-30e-5p, hsa-miR-154-5p, hsa-miR-526b-3p,
hsa-miR-4804-3p, hsa-miR-4452, hsa-miR-1206, hsa-miR-4725-3p, hsa-miR-16-2-3p, hsa-miR-3978, hsa-let-7e-5p, hsa-miR-3916, hsa-miR-6855-5p, hsa-miR-16-5p, hsa-miR-4638-3p, hsa-miR-6874-5p, hsa-miR-548ae-3p, hsa-miR-331-3p, hsa-miR-19a-3p, hsa-miR-6833-5p, hsa-miR-582-5p, hsa-miR-4421, hsa-miR-3658, hsa-miR-423-5p, hsa-miR-3941, hsa-miR-3616-5p, hsa-miR-200a-3p, hsa-miR-607, hsa-miR-654-3p,
hsa-miR-6508-5p, hsa-miR-320b, hsa-miR-374a-5p, hsa-miR-6848-5p, hsa-miR-25-3p, hsa-miR-1255b-2-3p, hsa-miR-744-5p, hsa-miR-939-5p, hsa-miR-27a-3p, hsa-miR-203b-3p, hsa-miR-3166, hsa-miR-5696, hsa-miR-15b-5p, hsa-miR-6831-5p, hsa-miR-548aj-3p, hsa-miR-6501-3p, hsa-miR-329-3p, hsa-miR-671-5p, hsa-miR-192-5p, hsa-miR-675-3p, hsa-miR-4290, hsa-miR-4447, hsa-miR-18a-3p, hsa-miR-483-3p, hsa-miR-195-3p,
hsa-miR-2278, hsa-miR-4795-5p, hsa-miR-20b-5p, hsa-miR-3177-3p, hsa-miR-578, hsa-miR-7108-5p, hsa-miR-3156-3p, hsa-miR-92a-3p, hsa-miR-3666, hsa-let-7a-5p, hsa-miR-1224-3p, hsa-miR-4720-3p, hsa-miR-6844, hsa-miR-548o-3p, hsa-miR-7-2-3p, hsa-miR-130b-5p, hsa-miR-4789-5p, hsa-miR-106b-5p, hsa-miR-1825, hsa-miR-128-3p, hsa-miR-1226-3p, hsa-miR-4771, hsa-miR-6810-3p, hsa-miR-15a-5p, hsa-miR-4661-5p,
hsa-miR-190a-3p, hsa-miR-4778-5p, hsa-let-7b-5p, hsa-miR-372-3p, hsa-miR-520a-5p, hsa-miR-4796-3p, hsa-miR-6830-3p, hsa-miR-4486, hsa-miR-6799-5p, hsa-miR-1323, hsa-miR-7160-5p, hsa-miR-6516-5p, hsa-miR-6895-3p, hsa-miR-194-3p, hsa-miR-33a-5p, hsa-miR-98-5p, hsa-miR-4684-5p, hsa-miR-6781-5p, hsa-miR-548x-3p, hsa-miR-6838-5p, hsa-miR-4261, hsa-let-7i-5p, hsa-miR-10b-5p, hsa-miR-4716-3p, hsa-miR-4451,
hsa-miR-367-3p, hsa-miR-7154-5p, hsa-miR-4539, hsa-miR-335-5p, hsa-miR-24-3p, hsa-miR-525-5p, hsa-miR-20a-5p, hsa-miR-4663, hsa-miR-660-3p, hsa-miR-455-3p, hsa-miR-6083, hsa-miR-601, hsa-miR-195-5p, hsa-miR-3682-5p, hsa-miR-5193, hsa-miR-579-3p, hsa-miR-4691-3p, hsa-miR-4319, hsa-miR-6876-3p, hsa-miR-510-3p, hsa-miR-1343-5p, hsa-miR-3170, hsa-miR-4715-3p, hsa-miR-141-3p, hsa-miR-1305,
hsa-miR-302c-5p, hsa-miR-8485, hsa-miR-197-3p, hsa-miR-626, hsa-miR-3190-3p, hsa-miR-153-5p, hsa-miR-361-5p, hsa-miR-106a-5p, hsa-miR-4668-5p, hsa-miR-4698, hsa-miR-519a-3p, hsa-miR-4719, hsa-miR-3613-3p, hsa-miR-4488, hsa-miR-6816-5p, hsa-miR-342-3p, hsa-miR-548aq-3p, hsa-miR-4284, hsa-miR-130a-3p, hsa-miR-302d-3p, hsa-miR-664b-3p, hsa-miR-652-3p, hsa-miR-4467, hsa-miR-548am-3p, hsa-miR-3678-3p,
hsa-miR-548e-5p, hsa-miR-670-5p, hsa-miR-148b-3p, hsa-miR-6882-3p, hsa-miR-302a-3p, hsa-miR-593-3p, hsa-miR-1296-3p, hsa-let-7c-5p, hsa-miR-130b-3p, hsa-miR-6499-3p, hsa-miR-511-5p, hsa-miR-1273h-3p, hsa-miR-6069, hsa-miR-1298-5p, hsa-miR-520d-3p, hsa-miR-6883-5p, hsa-miR-1228-3p, hsa-miR-8077, hsa-miR-8070, hsa-miR-567, hsa-miR-7-1-3p, hsa-miR-4491, hsa-miR-3667-3p, hsa-miR-3074-3p, hsa-miR-373-3p,
hsa-let-7g-5p, hsa-miR-186-3p, hsa-miR-3196, hsa-miR-569, hsa-miR-3149, hsa-miR-8067, hsa-miR-6778-3p, hsa-miR-877-3p, hsa-miR-3180, hsa-miR-4709-3p, hsa-miR-3157-5p, hsa-miR-6826-3p, hsa-miR-6071, hsa-miR-4500, hsa-miR-4301, hsa-miR-345-3p, hsa-miR-9-5p, hsa-miR-92b-3p, hsa-miR-30a-5p, hsa-miR-4781-3p, hsa-miR-154-3p, hsa-miR-939-3p, hsa-miR-520g-3p, hsa-miR-34a-5p, hsa-miR-5195-3p,
hsa-miR-6134, hsa-miR-4633-3p, hsa-miR-6783-3p, hsa-miR-6890-3p, hsa-miR-3679-3p, hsa-miR-520a-3p, hsa-miR-4761-5p, hsa-miR-4763-5p, hsa-miR-6794-5p, hsa-miR-3124-3p, hsa-miR-4524b-3p, hsa-miR-8063, hsa-miR-7158-3p, hsa-miR-7113-3p, hsa-miR-4524a-3p, hsa-miR-342-5p, hsa-miR-7844-5p, hsa-miR-6852-5p, hsa-miR-497-5p, hsa-miR-34a-3p, hsa-miR-22-3p, hsa-miR-6785-5p, hsa-miR-4713-3p, hsa-miR-508-5p, hsa-miR-3160-3p,
hsa-miR-6516-3p, hsa-miR-4732-3p, hsa-miR-561-3p, hsa-miR-26b-5p, hsa-miR-5196-3p, hsa-miR-3180-3p, hsa-miR-532-3p, hsa-miR-520e-3p, hsa-miR-6506-5p, hsa-miR-10a-5p, hsa-miR-524-5p, hsa-miR-4697-5p, hsa-miR-185-5p, hsa-miR-4635, hsa-miR-500a-5p, hsa-miR-3940-3p, hsa-miR-26b-3p, hsa-miR-3686, hsa-miR-619-5p, hsa-miR-1247-3p, hsa-let-7d-5p, hsa-miR-663b, hsa-miR-6732-3p, hsa-miR-125b-5p, hsa-miR-4742-3p,
hsa-miR-6859-5p, hsa-miR-6734-3p, hsa-miR-3125, hsa-miR-3064-3p, hsa-miR-3178, hsa-miR-7847-3p, hsa-miR-6780b-5p, hsa-miR-495-3p, hsa-miR-2053, hsa-miR-1-5p, hsa-miR-6742-3p, hsa-miR-548j-3p, hsa-miR-339-5p, hsa-miR-450b-3p, hsa-miR-590-3p, hsa-miR-6832-5p, hsa-miR-4729, hsa-miR-548ah-3p, hsa-miR-137-3p, hsa-miR-6783-5p, hsa-miR-1-3p, hsa-miR-302e, hsa-miR-3690, hsa-miR-520b-3p, hsa-miR-95-5p,
hsa-miR-3960, hsa-miR-6500-5p, hsa-miR-377-3p, hsa-miR-1277-5p, hsa-miR-302b-3p, hsa-miR-1229-3p, hsa-miR-1260a, hsa-miR-3613-5p, hsa-miR-26a-5p, hsa-miR-451b, hsa-miR-4474-3p, hsa-miR-6838-3p, hsa-miR-6818-3p, hsa-miR-382-3p, hsa-miR-142-3p, hsa-miR-183-3p, hsa-miR-145-5p, hsa-miR-32-5p, hsa-miR-769-3p, hsa-miR-4271, hsa-miR-519d-3p, hsa-miR-4267, hsa-miR-5693, hsa-miR-101-3p, hsa-miR-363-3p,
hsa-miR-1322, hsa-miR-636, hsa-let-7f-5p, hsa-miR-19b-3p, hsa-miR-299-3p, hsa-miR-519c-3p, hsa-miR-183-5p, hsa-miR-6853-3p, hsa-miR-4657, hsa-miR-93-3p, hsa-miR-548c-3p, hsa-miR-10a-3p, hsa-miR-4728-5p, hsa-miR-1237-5p, hsa-miR-6890-5p, hsa-miR-4699-3p, hsa-miR-6894-3p, hsa-miR-18a-5p, hsa-miR-6086, hsa-miR-301a-3p, hsa-miR-4519, hsa-miR-454-3p, hsa-miR-4696

microRNA set: lipid biosynthetic process (GO:0008610)
